Organism: Drosophila melanogaster
Source: Alliance of Genome Resources curated wild-type expression

Genes expressed here (4):
- ple (pale): (adult stage, in situ reporter) PMID:27762066; (adult stage, immunohistochemistry) PMID:19597562; 11 more
- Ddc (Dopa decarboxylase): (adult stage, in situ reporter) PMID:19837039; (adult stage, in situ reporter) PMID:20376353; 1 more
- Vmat (Vesicular monoamine transporter): (adult stage, in situ reporter) PMID:29642019
- DAT (Dopamine transporter): (adult stage, in situ reporter) PMID:29642019

Structure: dopaminergic PPM3 neuron
A dopaminergic neuron whose cell body is located in a cluster in the cortex of the superior posterior slope of the adult brain (Mao and Davis, 2009). There are approximately 8-9 of these cells and their axons project along the medial equatorial fascicle to the central complex and adjacent neuropil regions (Omoto et al., 2018). It belongs to the DM6 (CM3) primary lineage (Ren et al., 2016; Hartenstein et al., 2017; Schlegel et al., 2024), but does not mature until metamorphosis (Hartenstein et al., 2017).
Identifier: FBbt:00100218
Synonyms: PM cell cluster neuron; PPM3; PPM3 cluster neuron; protocerebral posteriomedial dopaminergic cluster 3 neuron; protocerebral posterior medial dopaminergic cluster neuron 3; TH-positive posterior medial cluster neuron 3
Parent terms: is a supraesophageal ganglion neuron; is a primary neuron; is a adult central complex neuron; is a adult DM6 lineage neuron; is a adult dopaminergic neuron; part of adult brain
Child terms with annotated genes: mFB neuron of the dopaminergic PPM3 cluster (1); vFB neuron of the dopaminergic PPM3 cluster (1); EB neuron of the dopaminergic PPM3 cluster (1)
